# KPNB1

Organism: Homo sapiens
Source: miEAA, miRTarBase mature

microRNAs (26):
hsa-miR-1229-3p, hsa-miR-1236-3p, hsa-miR-125b-5p, hsa-miR-128-3p, hsa-miR-1296-5p, hsa-miR-149-5p, hsa-miR-181b-5p, hsa-miR-222-3p, hsa-miR-2681-5p, hsa-miR-30d-5p, hsa-miR-320a-3p, hsa-miR-4455, hsa-miR-4484, hsa-miR-4496, hsa-miR-455-3p, hsa-miR-484, hsa-miR-524-3p, hsa-miR-525-3p, hsa-miR-581, hsa-miR-615-3p, hsa-miR-7-5p, hsa-miR-744-5p, hsa-miR-766-3p, hsa-miR-877-3p, hsa-miR-9-5p,
hsa-miR-92a-3p
